# Formation of tubulin folding intermediates by CCT/TriC

Organism: Homo sapiens
Source: miEAA, miRPathDB Reactome mature

microRNAs (9):
- hsa-miR-3663-3p
- hsa-miR-324-5p
- hsa-miR-615-3p
- hsa-miR-186-5p
- hsa-miR-8059
- hsa-miR-652-3p
- hsa-miR-4471
- hsa-miR-708-5p
- hsa-miR-16-5p
